ZNF609
Homo sapiens, miEAA, miRTarBase mature

microRNAs (87):
- hsa-let-7a-5p
- hsa-let-7b-5p
- hsa-let-7c-5p
- hsa-let-7d-5p
- hsa-let-7e-5p
- hsa-let-7f-5p
- hsa-let-7g-5p
- hsa-let-7i-5p
- hsa-miR-1178-5p
- hsa-miR-1182
- hsa-miR-1200
- hsa-miR-1203
- hsa-miR-1243
- hsa-miR-1277-5p
- hsa-miR-135a-5p
- hsa-miR-135b-5p
- hsa-miR-190a-3p
- hsa-miR-1914-3p
- hsa-miR-196a-5p
- hsa-miR-196b-5p
- hsa-miR-218-5p
- hsa-miR-30d-5p
- hsa-miR-3149
- hsa-miR-3163
- hsa-miR-3165
- hsa-miR-3184-5p
- hsa-miR-323a-5p
- hsa-miR-335-5p
- hsa-miR-3689d
- hsa-miR-3714
- hsa-miR-378a-3p
- hsa-miR-378b
- hsa-miR-378c
- hsa-miR-378d
- hsa-miR-378e
- hsa-miR-378f
- hsa-miR-378h
- hsa-miR-378i
- hsa-miR-378j
- hsa-miR-3915
- hsa-miR-3928-3p
- hsa-miR-410-3p
- hsa-miR-422a
- hsa-miR-423-5p
- hsa-miR-4272
- hsa-miR-4299
- hsa-miR-4320
- hsa-miR-4324
- hsa-miR-4456
- hsa-miR-4458
- hsa-miR-4500
- hsa-miR-4638-3p
- hsa-miR-4662a-5p
- hsa-miR-4710
- hsa-miR-4736
- hsa-miR-5011-5p
- hsa-miR-5194
- hsa-miR-544b
- hsa-miR-548q
- hsa-miR-568
- hsa-miR-580-5p
- hsa-miR-604
- hsa-miR-6077
- hsa-miR-6083
- hsa-miR-615-3p
- hsa-miR-624-3p
- hsa-miR-647
- hsa-miR-6734-5p
- hsa-miR-6736-3p
- hsa-miR-6738-5p
- hsa-miR-6757-3p
- hsa-miR-6762-3p
- hsa-miR-6808-5p
- hsa-miR-6839-5p
- hsa-miR-6851-5p
- hsa-miR-6880-5p
- hsa-miR-6893-5p
- hsa-miR-7847-3p
- hsa-miR-7854-3p
- hsa-miR-7855-5p
- hsa-miR-7978
- hsa-miR-8069
- hsa-miR-8071
- hsa-miR-876-3p
- hsa-miR-889-5p
- hsa-miR-940
- hsa-miR-98-5p
